# PD224639

Organism: Homo sapiens
Source: Probes & Drugs

Targets (4):
- CTSB (cathepsin B): covalent
- CTSK (cathepsin K): covalent; biochemical pActivity 6.5
- CTSL (cathepsin L): covalent; biochemical pActivity 5.5
- CTSS (cathepsin S): covalent
